Organism: Homo sapiens
Source: Harmonizome dataset COMPARTMENTS Curated Protein Localization Evidence Scores
Set type: cellular component
Association: protein-cellular component associations by integrating evidence from manual literature curation
Measurement: association by literature curation

Genes (115):
TGM3, GNAS, S100A6, CACNB4, GNAT2, GNA15, CYLD, ESYT3, SNX5, CDK16, MAP2K2, GNG5, PTPN4, PTPN7, DLG1, FES, PGM5, PTPN3, GNB1, SNX18, TIAM1, NPHS2, PTEN, CYTH3, PTP4A1,
FER, IQGAP1, GNB1L, SHROOM4, GNGT2, RACGAP1, CDH1, MIEN1, PKP4, SNX9, PTPN22, FERMT2, ACP1, ALOX15, G6PD, DSG1, LDLRAP1, GNB2, ERRFI1, SPTB, CHMP4A, FARP1, CHMP4B, RASA3, GEM,
CYTH1, GCOM1, ESYT2, HCK, GNG3, TH, CAV2, SPTA1, IKBKB, NF1, CTNNB1, GNA11, GNA14, RGS2, GNAI2, GNAI3, SYNGAP1, HTRA2, CHUK, RASA4, RASAL2, RASAL3, RASAL1, RASA2, RASA1,
GNAI1, GNA12, GNAT3, GNAT1, GNAZ, GNAQ, GNG2, RNF31, TRAF6, TRAF5, TRAF3, TRAF2, DIABLO, JUP, DLG4, GNAL, BIRC2, DAB2IP, GNA13, GNAO1, CD2, RGS6, ASPSCR1, CNR2, GNG8,
GM2A, FGFR3, DTNA, GNG13, GNG12, RGS7, CABP1, RGS9, RGS11, KIT, GNG10, GNG7, GNG4, GNG11, GNGT1

Gene set: cytoplasmic side of plasma membrane
The leaflet the plasma membrane that faces the cytoplasm and any proteins embedded or anchored in it or attached to its surface. (Gene Ontology, GO_0009898)
